Organism: Saccharomyces cerevisiae S288C
Source: Alliance of Genome Resources disease annotations
Evidence codes: IEA electronic annotation

Associated genes (3):
- CTA1 (catalase A): implicated via orthology, IEA based on Cat (Rno)
- CTT1 (catalase T): implicated via orthology, IEA based on Cat (Rno)
- CTS2 (putative chitinase): marker via orthology, IEA based on CHI3L1 (Hsa)

Further genes annotated to more specific terms (1):
- AAH1 (adenine deaminase)

Disease: bacterial pneumonia
A pneumonia involving inflammation of the lungs caused by bacteria.
Identifier: DOID:874
Synonyms: bacterial pneumonias; gram-negative pneumonia; pneumonia due to other gram-negative bacteria
Parent terms: is a pneumonia; is a Bacterial Lung Diseases
Child terms with annotated genes: Legionnaires' disease (1); Mycoplasma pneumoniae pneumonia (1)
